Phenotype: Impaired vibratory sensation
Species: Homo sapiens
Database: Human Phenotype Ontology gene annotations
Description: A decrease in the ability to perceive vibration. Clinically, this is usually tested with a tuning fork which vibrates at 128 Hz and is applied to bony prominences such as the malleoli at the ankles or the metacarpal-phalangeal joints. There is a slow decay of vibration from the tuning fork. The degree of vibratory sense loss can be crudely estimated by counting the number of seconds that the examiner can perceive the vibration longer than the patient.
Identifier: HP:0002495
Synonyms: Decreased vibration sense; Decreased vibratory sense; Diminished vibratory sense; Hypopallesthesia; Impaired vibratory sense
Parent terms: is a Impaired proprioception
Child terms with annotated genes: Impaired vibration sensation in the lower limbs (56); Impaired distal vibration sensation (57); Abolished vibration sense (5)

Genes with this phenotype in their diseases (64):
- ALDH18A1 (aldehyde dehydrogenase 18 family member A1): hereditary spastic paraplegia 9A (OMIM:601162, 3/16)
- ARHGAP19 (Rho GTPase activating protein 19): Charcot-Marie-Tooth disease type 2KK (OMIM:621466, 1/2)
- ATL1 (atlastin GTPase 1): Autosomal dominant spastic paraplegia type 3 (ORPHA:100984, occasional)
- ATP13A2 (ATPase cation transporting 13A2): autosomal recessive spastic paraplegia type 78 (OMIM:617225, 3/5)
- ATXN1 (ataxin 1): spinocerebellar ataxia type 1 (OMIM:164400, 15/15)
- ATXN2 (ataxin 2): spinocerebellar ataxia type 2 (OMIM:183090)
- ATXN3 (ataxin 3): Machado-Joseph disease (OMIM:109150)
- ATXN8 (ataxin 8): Spinocerebellar ataxia type 8 (ORPHA:98760, occasional)
- ATXN8OS (ATXN8 opposite strand lncRNA): Spinocerebellar ataxia type 8 (ORPHA:98760, occasional)
- B4GALNT1 (beta-1,4-N-acetyl-galactosaminyltransferase 1): hereditary spastic paraplegia 26 (OMIM:609195, 8/15)
- BEAN1 (brain expressed associated with NEDD4 1): Spinocerebellar ataxia type 31 (ORPHA:217012, occasional)
- BSCL2 (BSCL2 lipid droplet biogenesis associated, seipin): Distal hereditary motor neuropathy type 5 (ORPHA:139536, frequent)
- CYP7B1 (cytochrome P450 family 7 subfamily B member 1): Autosomal recessive spastic paraplegia type 5A (ORPHA:100986, very frequent)
- ERBB3 (erb-b2 receptor tyrosine kinase 3): visceral neuropathy, familial, 1, autosomal recessive (OMIM:243180)
- FGF14 (fibroblast growth factor 14): spinocerebellar ataxia 27A (OMIM:193003, 9/14)
- FXN (frataxin): Friedreich ataxia 1 (OMIM:229300); Friedreich ataxia 2 (OMIM:601992); Friedreich ataxia (ORPHA:95, frequent)
- GARS1 (glycyl-tRNA synthetase 1): Distal hereditary motor neuropathy type 5 (ORPHA:139536, frequent)
- GBA2 (glucosylceramidase beta 2): hereditary spastic paraplegia 46 (OMIM:614409, 1/5)
- GDAP1 (ganglioside induced differentiation associated protein 1): Autosomal recessive Charcot-Marie-Tooth disease with hoarseness (ORPHA:101097, very frequent)
- GNB4 (G protein subunit beta 4): Charcot-Marie-Tooth disease dominant intermediate F (OMIM:615185, 5/7)
- HAX1 (HCLS1 associated protein X-1): Kostmann syndrome (OMIM:610738, 1/2)
- HK1 (hexokinase 1): Charcot-Marie-Tooth disease type 4G (ORPHA:99953, very frequent)
- MAG (myelin associated glycoprotein): Autosomal recessive spastic paraplegia type 75 (ORPHA:459056, very frequent)
- MFN2 (mitofusin 2): Autosomal dominant Charcot-Marie-Tooth disease type 2A2 (ORPHA:99947, frequent)
- MORC2 (MORC family CW-type zinc finger 2): Autosomal dominant Charcot-Marie-Tooth disease type 2Z (ORPHA:466768, frequent)
- MPV17 (mitochondrial inner membrane protein MPV17): mitochondrial DNA depletion syndrome 6 (hepatocerebral type) (OMIM:256810, 6/6)
- MPZ (myelin protein zero): Roussy-Lévy syndrome (ORPHA:3115, frequent)
- MT-TE (mitochondrially encoded tRNA glutamic acid): Myopathy and diabetes mellitus (ORPHA:2596, very rare)
- MTTP (microsomal triglyceride transfer protein): Abetalipoproteinemia (ORPHA:14, occasional)
- NAGLU (N-acetyl-alpha-glucosaminidase): Charcot-Marie-Tooth disease axonal type 2V (OMIM:616491, 12/21)
- NEFH (neurofilament heavy chain): Charcot-Marie-Tooth disease axonal type 2CC (OMIM:616924, 2/4)
- NEFL (neurofilament light chain): Charcot-Marie-Tooth disease type 1F (ORPHA:101085, frequent)
- NGF (nerve growth factor): hereditary sensory and autonomic neuropathy type 5 (OMIM:608654, 1/3)
- NIPA1 (NIPA magnesium transporter 1): Autosomal dominant spastic paraplegia type 6 (ORPHA:100988, very frequent)
- PEX10 (peroxisomal biogenesis factor 10): peroxisome biogenesis disorder 6B (OMIM:614871, 1/2)
- PI4KA (phosphatidylinositol 4-kinase alpha): hereditary spastic paraplegia 84 (OMIM:619621, 1/2)
- PLEKHG4 (pleckstrin homology and RhoGEF domain containing G4): Spinocerebellar ataxia type 4 (ORPHA:98765, very frequent)
- PLOD1 (procollagen-lysine,2-oxoglutarate 5-dioxygenase 1): Kyphoscoliotic Ehlers-Danlos syndrome due to lysyl hydroxylase 1 deficiency (ORPHA:1900, occasional)
- PMP22 (peripheral myelin protein 22): Roussy-Lévy syndrome (ORPHA:3115, frequent)
- PNKP (polynucleotide kinase 3'-phosphatase): ataxia - oculomotor apraxia type 4 (OMIM:616267, 8/11)
- POLG (DNA polymerase gamma, catalytic subunit): Recessive mitochondrial ataxia syndrome (ORPHA:94125, frequent); Sensory ataxic neuropathy-dysarthria-ophthalmoparesis syndrome (ORPHA:70595, frequent)
- PRDM12 (PR/SET domain 12): congenital insensitivity to pain-hypohidrosis syndrome (OMIM:616488, 1/14)
- PRORP (protein only RNase P catalytic subunit): combined oxidative phosphorylation deficiency 54 (OMIM:619737, 1/8)
- RAB3A (RAB3A, member RAS oncogene family): Spinocerebellar ataxia 52 (OMIM:621535, 1/1)
- REEP1 (receptor accessory protein 1): Distal hereditary motor neuropathy type 5 (ORPHA:139536, frequent)
- RFC1 (replication factor C subunit 1): cerebellar ataxia with neuropathy and bilateral vestibular areflexia syndrome (OMIM:614575, 21/27)
- RNF170 (ring finger protein 170): spastic paraplegia 85, autosomal recessive (OMIM:619686, 1/9)
- SACS (sacsin molecular chaperone): Autosomal recessive spastic ataxia of Charlevoix-Saguenay (ORPHA:98, occasional)
- SAR1B (secretion associated Ras related GTPase 1B): chylomicron retention disease (OMIM:246700)
- SCO2 (synthesis of cytochrome C oxidase 2): cardioencephalomyopathy, fatal infantile, due to cytochrome c oxidase deficiency 1 (OMIM:604377, 2/4)
- SCP2 (sterol carrier protein 2): sterol carrier protein 2 deficiency (OMIM:613724, 1/1)
- SLC25A15 (solute carrier family 25 member 15): Hyperornithinemia-hyperammonemia-homocitrullinuria syndrome (ORPHA:415, frequent); ornithine translocase deficiency (OMIM:238970)
- SORD (sorbitol dehydrogenase): neuronopathy, distal hereditary motor, autosomal recessive 8 (OMIM:618912, 17/40)
- SPART (spartin): Autosomal recessive spastic paraplegia type 20 (ORPHA:101000, frequent)
- SPTAN1 (spectrin alpha, non-erythrocytic 1): neuronopathy, distal hereditary motor, autosomal dominant 11 (OMIM:620528, 3/3); spastic paraplegia 91, autosomal dominant, with or without cerebellar ataxia (OMIM:620538, 1/1)
- SPTBN2 (spectrin beta, non-erythrocytic 2): spinocerebellar ataxia type 5 (OMIM:600224)
- SYNE1 (spectrin repeat containing nuclear envelope protein 1): Autosomal recessive ataxia, Beauce type (ORPHA:88644, very rare)
- TDP1 (tyrosyl-DNA phosphodiesterase 1): spinocerebellar ataxia, autosomal recessive, with axonal neuropathy 1 (OMIM:607250, 3/3)
- TPP1 (tripeptidyl peptidase 1): Childhood-onset autosomal recessive slowly progressive spinocerebellar ataxia (ORPHA:284324, frequent); autosomal recessive spinocerebellar ataxia 7 (OMIM:609270, 3/6)
- TWNK (twinkle mtDNA helicase): Sensory ataxic neuropathy-dysarthria-ophthalmoparesis syndrome (ORPHA:70595, frequent)
- UCHL1 (ubiquitin C-terminal hydrolase L1): spastic paraplegia 79A, autosomal dominant, with ataxia (OMIM:620221, 24/31); early-onset progressive neurodegeneration-blindness-ataxia-spasticity syndrome (OMIM:615491, 3/3)
- VPS13A (vacuolar protein sorting 13 homolog A): Choreoacanthocytosis (ORPHA:2388, frequent)
- VPS37A (VPS37A subunit of ESCRT-I): Autosomal recessive spastic paraplegia type 53 (ORPHA:319199, occasional); hereditary spastic paraplegia 53 (OMIM:614898, 2/9)
- ZFYVE26 (zinc finger FYVE-type containing 26): Kjellin syndrome (ORPHA:100996, occasional)

Further genes annotated to more specific terms (72):
- ABCD1 (ATP binding cassette subfamily D member 1)
- AMPD2 (adenosine monophosphate deaminase 2)
- APTX (aprataxin)
- ARSI (arylsulfatase family member I)
- ATP1A1 (ATPase Na+/K+ transporting subunit alpha 1)
- BAG3 (BAG cochaperone 3)
- CACNA1G (calcium voltage-gated channel subunit alpha1 G)
- CADM3 (cell adhesion molecule 3)
- CHCHD10 (coiled-coil-helix-coiled-coil-helix domain containing 10)
- CHP1 (calcineurin like EF-hand protein 1)
- COX18 (cytochrome c oxidase assembly factor COX18)
- CPT1C (carnitine palmitoyltransferase 1C)
- CTSA (cathepsin A)
- DARS2 (aspartyl-tRNA synthetase 2, mitochondrial)
- DCAF8 (DDB1 and CUL4 associated factor 8)
- DDHD1 (DDHD domain containing 1)
- DHH (desert hedgehog signaling molecule)
- DHTKD1 (dehydrogenase E1 and transketolase domain containing 1)
- EGR2 (early growth response 2)
- ERLIN2 (ER lipid raft associated 2)
- FLRT1 (fibronectin leucine rich transmembrane protein 1)
- FLVCR1 (FLVCR choline and heme transporter 1)
- FMR1 (fragile X messenger ribonucleoprotein 1)
- GCH1 (GTP cyclohydrolase 1)
- GUK1 (guanylate kinase 1)
- HARS1 (histidyl-tRNA synthetase 1)
- HINT1 (histidine triad nucleotide binding protein 1)
- HSPD1 (heat shock protein family D (Hsp60) member 1)
- IMPDH2 (inosine monophosphate dehydrogenase 2)
- JAG1 (jagged canonical Notch ligand 1)
- KCNC3 (potassium voltage-gated channel subfamily C member 3)
- KCND3 (potassium voltage-gated channel subfamily D member 3)
- KIF1A (kinesin family member 1A)
- KIF5A (kinesin family member 5A)
- KLC2 (kinesin light chain 2)
- KLHL9 (kelch like family member 9)
- KPNA3 (karyopherin subunit alpha 3)
- LMNB1 (lamin B1)
- LRSAM1 (leucine rich repeat and sterile alpha motif containing 1)
- MT-ATP6 (mitochondrially encoded ATP synthase 6)
- MTRFR (mitochondrial translation release factor in rescue)
- NDRG1 (N-myc downstream regulated 1)
- NR4A2 (nuclear receptor subfamily 4 group A member 2)
- PDK3 (pyruvate dehydrogenase kinase 3)
- PDXK (pyridoxal kinase)
- PDYN (prodynorphin)
- PEX6 (peroxisomal biogenesis factor 6)
- PMP2 (peripheral myelin protein 2)
- PNPT1 (polyribonucleotide nucleotidyltransferase 1)
- POLR3A (RNA polymerase III subunit A)
- POLR3B (RNA polymerase III subunit B)
- PRKCG (protein kinase C gamma)
- PRX (periaxin)
- REEP2 (receptor accessory protein 2)
- RTN2 (reticulon 2)
- SAMD9L (sterile alpha motif domain containing 9 like)
- SETX (senataxin)
- SH3TC2 (SH3 domain and tetratricopeptide repeats 2)
- SLC12A6 (solute carrier family 12 member 6)
- SLC33A1 (solute carrier family 33 member 1)
- SPAST (spastin)
- SPG11 (SPG11 vesicle trafficking associated, spatacsin)
- SPG7 (SPG7 matrix AAA peptidase subunit, paraplegin)
- SPTLC2 (serine palmitoyltransferase long chain base subunit 2)
- TUBA4A (tubulin alpha 4a)
- UBAP1 (ubiquitin associated protein 1)
- VAMP1 (vesicle associated membrane protein 1)
- VCP (valosin containing protein)
- WASHC5 (WASH complex subunit 5)
- WDR48 (WD repeat domain 48)
- XK (X-linked Kx blood group antigen, Kell and VPS13A binding protein)
- XRCC1 (X-ray repair cross complementing 1)
